abdominal ventral muscle cell
Drosophila melanogaster, FlyBase phenotype annotations (phenotypic class, or the anatomical structure affected)

Any muscle cell (FBbt:00005074) that is part of some abdominal ventral muscle (FBbt:00058996).

Identifier: FBbt:00003479
Parent terms: is a adult somatic muscle cell of abdomen; part of abdominal ventral muscle

Genes whose perturbation gives this phenotype (2):
- Con (Connectin): Con<Mhc.PN> (embryonic stage) PMID:9108360
- Fas3 (Fasciclin 3): Fas3<Mhc.PC> (embryonic stage) PMID:9108360
